RNA NAD+-cap (NAD+-forming) hydrolase activity
Candida albicans SC5314, Gene Ontology annotations

Catalysis of the reaction: a 5'-end NAD+-phospho-ribonucleoside in mRNA + H2O = a 5'-end phospho-ribonucleoside in mRNA + H+ + NAD+.

Identifier: GO:0110152
Synonyms: RNA NAD-cap (NAD-forming) hydrolase activity
Parent terms: is a hydrolase activity, acting on acid anhydrides, in phosphorus-containing anhydrides; is a catalytic activity, acting on RNA
Aspect: molecular function
Evidence codes: IEA electronic annotation

Genes annotated directly (1):
- CAALFM_C106800WA (decapping nuclease): enables, IEA
